Organism: Rattus norvegicus
Source: Gene Ontology annotations
Aspect: molecular function
Evidence codes: IEA electronic annotation; ISO sequence orthology

Genes annotated directly (1):
- Rxylt1 (ribitol xylosyltransferase 1): enables, IEA; ISO

GO term: ribitol beta-1,4-xylosyltransferase activity
Catalysis of the reaction: UDP-D-xylose + D-ribitol 5-phosphate-R = UDP + beta1,4-xylosyl-D-ribitol 5-phosphate-R.
Identifier: GO:0120053
Parent terms: is a UDP-xylosyltransferase activity
